dextrin catabolic process (GO:1901027)
Homo sapiens, miEAA, GO Annotations indirect mature

microRNAs (14):
- hsa-miR-4478
- hsa-miR-1203
- hsa-miR-5690
- hsa-miR-665
- hsa-miR-4750-5p
- hsa-miR-3929
- hsa-miR-20b-3p
- hsa-miR-6499-5p
- hsa-miR-7977
- hsa-miR-2114-5p
- hsa-miR-6720-3p
- hsa-miR-5588-3p
- hsa-miR-485-5p
- hsa-miR-6884-5p
